# negative regulation of mitotic cell cycle

Organism: Homo sapiens
Source: Gene Ontology annotations
Aspect: biological process
Evidence codes: IBA biological aspect of ancestor; IDA direct assay; IEA electronic annotation; IGI genetic interaction; IMP mutant phenotype; ISS sequence or structural similarity

Any process that stops, prevents or reduces the rate or extent of progression through the mitotic cell cycle.

Genes annotated directly (21):
- ANGEL2 (angel homolog 2): involved in, IMP PMID:22547059
- BRINP1 (BMP/retinoic acid inducible neural specific 1): involved in, IEA; IBA
- BRINP2 (BMP/retinoic acid inducible neural specific 2): involved in, IEA; IBA
- BRINP3 (BMP/retinoic acid inducible neural specific 3): involved in, IEA; ISS; IBA
- BTG3 (BTG anti-proliferation factor 3): acts upstream of or within, IDA PMID:9632145
- FOXC1 (forkhead box C1): involved in, IDA PMID:12408963
- GAS1 (growth arrest specific 1): acts upstream of or within, IGI with TP53 PMID:11356029 | involved in, IDA PMID:8127893
- HECA (HECA ribonucleoprotein granule regulator): involved in, IDA PMID:19643820; IMP PMID:22100912
- IL10 (interleukin 10): involved in, ISS
- MAD2L1 (mitotic arrest deficient 2 like 1): acts upstream of or within, IMP PMID:21274008
- MIR134 (microRNA 134): involved in, IMP PMID:26512644
- MIR15B (microRNA 15b): involved in, ISS (occurs in cardiac muscle cell)
- MIR16-1 (microRNA 16-1): involved in, ISS (occurs in cardiac muscle cell)
- MIR195 (microRNA 195): involved in, ISS (occurs in cardiac muscle cell)
- MIR21 (microRNA 21): acts upstream of, IMP (happens during cellular response to stress; part of cellular response to gamma radiation) PMID:19826040
- NHERF1 (NHERF family PDZ scaffold protein 1): involved in, IMP (occurs in intestinal epithelial cell; happens during gland morphogenesis; happens during establishment of epithelial cell apical/basal polarity) PMID:24862762
- PML (PML nuclear body scaffold): involved in, IDA PMID:9395203
- PTPN3 (protein tyrosine phosphatase non-receptor type 3): involved in, IDA PMID:10364224
- SCRIB (scribble planar cell polarity protein): involved in, IDA PMID:16965391
- TNF (tumor necrosis factor): involved in, IEA
- TRIM35 (tripartite motif containing 35): involved in, IDA PMID:14662771

Complexes and other annotated entities (1):
- microRNA miR-17: involved in, IDA (occurs in endothelial cell of umbilical vein) PMID:23258273

Further genes annotated to more specific terms (187):
ABRAXAS1, ACVR1, APC, ATF2, ATM, ATR, AURKB, AVEN, BABAM1, BABAM2, BARD1, BCL6, BIRC5, BLM, BMP4, BMP7, BRCA1, BRCC3, BRD7, BRSK1, BUB1, BUB1B, BUB3, CACNB4, CCL2,
CCND1, CDC14B, CDC20, CDC7, CDC73, CDK1, CDK2, CDK2AP2, CDK5RAP3, CDKN1A, CDKN1B, CDKN1C, CDKN2B, CDKN2D, CENPF, CHEK1, CHEK2, CHFR, CHMP4C, CLSPN, CRLF3, CTNNB1, DACT1, DBF4, DCUN1D3,
DGKZ, DLG1, DONSON, DTL, E2F7, EME1, EME2, ETAA1, FAM107A, FANCD2, FBXO31, FBXO5, FHL1, FOXN3, FZD3, FZR1, GFI1B, GMNN, GPNMB, GPR132, GTPBP4, HASPIN, HEXIM2, HUS1, HUS1B,
IER3, IK, INHBA, INIP, INTS3, JADE1, KANK2, KLF4, KLHL22, KNTC1, MAD1L1, MAD2L2, MBTPS1, MDC1, MEIOC, MIIP, MIR133A1, MIR133B, MIR137, MIR15A, MIR193A, MIR19B1, MIR26A1, MIR29A, MIR29B1,
MIR29C, MIR30C2, MIR362, MIR451A, MIR638, MIR892B, MRE11, MRNIP, MUC1, MUS81, MYO16, NABP1, NABP2, NAE1, NBN, NDC80, NEK11, NME6, NOP53, NUF2, PABIR1, PDIK1L, PINX1, PKD2, PKMYT1,
PLK1, PLK3, PRKDC, PRMT2, PTEN, RAD17, RAD21, RAD50, RAD9A, RAD9B, RB1, RBBP8, RBL1, RBL2, RBM46, RFPL1, RFWD3, RGCC, RINT1, RPA2, RPS27L, SDE2, SETMAR, SLFN11, SPC24,
SPC25, SPDL1, STK35, TAOK1, TAOK2, TAOK3, TEX14, TFDP3, TICRR, TIMELESS, TIPIN, TOM1L1, TOM1L2, TOPBP1, TP53, TPR, TRIAP1, TRIM39, TRIP13, TSNAX, TTK, UIMC1, USP44, VPS4A, WAC,
WEE1, YTHDC2, ZC3H12D, ZFP36L1, ZFP36L2, ZFYVE19, ZNF207, ZNF655, ZNF830, ZW10, ZWILCH, ZWINT

Identifier: GO:0045930
Synonyms: down regulation of progression through mitotic cell cycle; down-regulation of progression through mitotic cell cycle; downregulation of progression through mitotic cell cycle; negative regulation of mitotic cell cycle progression; negative regulation of progression through mitotic cell cycle
Parent terms: is a regulation of mitotic cell cycle; is a negative regulation of cell cycle
Regulates: negatively regulates mitotic cell cycle
Child terms with annotated genes: mitotic cell cycle checkpoint signaling (110); negative regulation of mitotic nuclear division (38); negative regulation of mitotic cell cycle, embryonic (2); cell cycle switching, mitotic to meiotic cell cycle (3); negative regulation of mitotic cell cycle phase transition (165); negative regulation of mitotic cell cycle DNA replication (2)
